# 5'-3' RNA exonuclease activity

Organism: Xenopus tropicalis
Source: Gene Ontology annotations
Aspect: molecular function
Evidence codes: IBA biological aspect of ancestor; IEA electronic annotation; ISS sequence or structural similarity

Catalysis of the sequential cleavage of mononucleotides from a free 5' terminus of an RNA molecule.

Genes annotated directly (4):
- cpsf3 (cleavage and polyadenylation specific factor 3): enables, IBA
- pld3 (phospholipase D family member 3): enables, ISS
- xrn1 (5'-3' exoribonuclease 1): enables, IEA; IBA
- xrn2 (5'-3' exoribonuclease): enables, IEA; IBA

Identifier: GO:0004534
Synonyms: 5'-3' exoribonuclease activity
Parent terms: is a 5'-3' exonuclease activity; is a RNA exonuclease activity, producing 5'-phosphomonoesters
